ZNFX1 human tf ARCHS4 coexpression
Homo sapiens, Enrichr library ARCHS4 TFs Coexp

Set type: genes whose expression correlates most with the named gene across public RNA-seq samples
Resource: http://amp.pharm.mssm.edu/archs4

Genes (299):
CTSZ, BTN3A3, IL15RA, AP000295.9, DUSP5, LAMP3, ACSL1, IRF7, CD68, PNRC1, OASL, NFKBIE, PA2G4P4, REL, APOL6, LILRB2, FIP1L1, PSAP, HAPLN3, CFLAR, NCF2, LAP3, APOL1, LILRB3, ISG15,
DDX60L, SAMHD1, ARHGAP31, VASP, OAS3, SLC31A2, DTX3L, CYLD, TRIM38, NIBAN1, RPL29P11, TNFSF10, MSC, TLR4, DOCK8, TRIM22, EPSTI1, CSF2RB, ATP10A, TMEM127, DHX58, TNIP1, SMCR8, TNFAIP8, CYTH4,
ARHGAP30, UNC93B1, TNFRSF1B, WIPF1, PRKCD, TNF, ADGRE5, IFI44, STX11, PTPN1, MYD88, NINJ1, ARID5A, MAPKAPK2, N4BP1, PLEKHO2, PARP14, NOD2, SP100, HCLS1, IFIT3, ST3GAL4, LILRB4, CD40, CXCL10,
PFKFB3, KDM2A, TLR8, GBP4, ICAM1, GBP5, IFI6, CYTH1, TYMP, RELB, IL1RN, PRMT2IP, PPP1R18, TRAF1, CCRL2, STK10, CH507-9B2.1, GRN, PLEK, LITAF, LGALS9, ARAP1, RNF19B, SOCS3, STAT6,
SOD2, SLC2A6, TRAPPC10, SAMD9L, CMKLR1, PLSCR1, RP11-777B9.1, IQGAP1, BCL3, CD4, EMILIN2, MEFV, MCL1, IRF2, BCL2A1, TLR2, RSAD2, DRAM1, GPR132, TNFAIP3, MOB3C, B4GALT5, ANXA11, SIGLEC1, SQOR,
RFTN1, ARAP2, FMNL1, TRIM25, FCGR2B, RUNX3, IFI44L, CRTC2, C5AR1, TEP1, AC009963.6, ZC3H12A, CD80, TLN1, NCF1C, KLF13, AP5B1, HLA-A, SECTM1, TDRD7, RAC2, GIMAP8, PIK3R5, ADGRE2, PIK3CD,
ACOD1, CASP4, IFNAR2, STK17A, HLA-B, ZBTB7A, STAT1, GBP2, RAB35, KIAA0040, ABCD1, PILRA, METRNL, DDX60, AMPD3, RASSF5, IL17RA, SBNO2, PLAUR, RHOG, IRF9, LCP2, TNFRSF14, EHD4, ZFYVE26,
OAS1, APOBEC3A, RP5-1057J7.1, OGFR, RHBDF2, TYROBP, PIK3AP1, FAM78A, HERC5, FOSL2, IFIT1, PIM3, LACTB, SLAMF7, RPL23AP19, CCR1, NFKB2, MX1, TICAM1, IFI16, SIGLEC9, RNF149, HIVEP2, MYO9B, APOL2,
ADAR, SLC43A2, MVP, CHST11, IGF2R, IRF1, TMEM140, PTPRJ, GMIP, HELZ2, HLA-E, SAMD9, TRANK1, DOCK2, MX2, TNFAIP2, MGAT1, EHD1, MYO1G, EHBP1L1, GBP3, IRF5, RP11-51L5.2, DUSP2, AQP9,
SHFL, STAT2, ISG20, LRP10, TRIM21, XAF1, LCP1, NFKB1, CEBPB, IL27, BATF2, IFIT2, CD274, IGFLR1, UBE2Z, SP110, GBP1, MAN2B1, ADPRH, TFEC, CYBB, CTDSP1, KRT8P48, HCK, IL10RA,
RIGI, SRC, KHNYN, GRINA, CMTR1, TAP2, THEMIS2, PARP10, TRIM14, CD300A, HERC6, IL4I1, RAPGEF1, PML, CTSS, IFI35, RIPK1, IDO1, MAP3K3, SLFN5, LAPTM5, NLRC5, RP11-200A13.2, GRAMD1A, IRAK2,
WARS1, USP18, ITGAX, PPM1M, SNX9, TAP1, CD53, PARP12, OSCAR, NCF1, SOCS1, CARD11, CCR5, CMPK2, TLR1, SLC15A3, RPL29P12, LYN, APOL3, OAS2, VAV1, NADK, PARP9, LILRB1
